# stem cell factor receptor binding

Organism: Xenopus tropicalis
Source: Gene Ontology annotations
Aspect: molecular function
Evidence codes: IEA electronic annotation

Binding to a stem cell factor receptor (SCFR), a type III transmembrane kinase receptor.

Genes annotated directly (1):
- kitlg (KIT ligand): enables, IEA

Identifier: GO:0005173
Synonyms: SCFR binding
Parent terms: is a cytokine receptor binding
